BRD4
Homo sapiens, Harmonizome dataset KEA Substrates of Kinases

bromodomain containing 4. The protein encoded by this gene is homologous to the murine protein MCAP, which associates with chromosomes during mitosis, and to the human RING3 protein, a serine/threonine kinase. Each of these proteins contains two bromodomains, a conserved sequence motif which may be involved in chromatin targeting. This gene has been implicated as the chromosome 19 target of translocation t(15;19)(q13;p13.1), which defines an upper respiratory tract carcinoma in young people. Two alternatively spliced transcript variants have been described. [provided by RefSeq, Jul 2008] (NCBI Entrez Gene Database, 23476)

Link: http://www.ncbi.nlm.nih.gov/gene/23476
Set type: kinase
Association: substrate-kinase associations from low-throughput or high-throughput phosphoproteomics data
Measurement: association by data aggregation

Genes (3):
POLR2A CCNT2 CCNT1
